# cataract 9 multiple types

Organism: Danio rerio
Source: Alliance of Genome Resources disease annotations
Evidence codes: IEA electronic annotation

A cataract that has material basis in autosomal recessive or autosomal dominant inheritance of heterozygous or homozygous mutation in the CRYAA gene, which encodes alpha-A-crystallin, on chromosome 21q22.

Associated genes (2):
- pitx3 (paired-like homeodomain 3): implicated via orthology, IEA based on PITX3 (Hsa)
- cryaa (crystallin, alpha A): implicated via orthology, IEA based on CRYAA (Hsa), Cryaa (Mmu)

Identifier: DOID:0110266
Synonyms: Cataract 9, multiple types, with or without microcornea; CRYAA-related disorder; CTRCT9
Parent terms: is a autosomal dominant disease; is a autosomal recessive disease; is a cataract
